# EUFLAVINE

Organism: Homo sapiens
Source: Harmonizome dataset DGIdb Drug Targets 2026
Set type: drug
Association: protein-drug associations by data aggregation and curation
Measurement: association by data aggregation

Genes (16):
RAPGEF3, RAPGEF4, RACGAP1, WRN, BRCA1, BLM, HTT, POLH, APEX1, PLK1, FEN1, POLI, POLK, IDH1, VDR, NFE2L2

Link: https://dgidb.org/results?searchType=drug&searchTerms=EUFLAVINE
